ZNF654 (zinc finger protein 654)
Homo sapiens, ChEA3 tissue library, fibroblast

Content: genes co-expressed with the factor in samples of this tissue

Co-expressed genes (300):
GGNBP2, GOLGA4, BAZ1A, SPINK9, RP11-47I22.4, MAP3K2, RRAGC, TMF1, ROCK2, NOTCH2NLA, ZNF385C, SEC62, TAF13, CCDC59, RP11-432F4.2, MDM2, SRPK2P1, NRIP1, MT-ND6, COG5, HIF1A, UBE3A, MKLN1, EEA1, RPF2,
MTDH, RP11-553K23.2, CCSER2, CFAP44, DYNC2H1, PIPSL, ANKRD12, REG1CP, RP5-1042K10.12, CNTD1, RPL23AP95, SOCS4, EIF2S2P4, ACAP2, FNDC3B, PPP1R12A, NCOA7, ADAM32, MTND6P4, MTND6P18, ROCK1, ZBTB38, RP11-54D18.4, ARID4B, PUS7L,
FAM110A, KLF7, FAM149B1, BNIP3L, PNPLA8, RP13-254B10.1, SLK, CD72, PTPN11, ABL2, TAB2, ABHD5, AREG, RAD50, FIP1L1, TAX1BP1, TAOK1, AP000769.1, N4BP2L2, LCOR, GCC2, DST, ANKRD36B, MRNIP, FAM204A,
MTND6P5, RICTOR, DEGS2, CLEC2B, DGKI, SPTLC1P5, EPC1, RP11-437B10.1, HIPK3, RP11-453E17.4, NEDD4, ERCC6L2, RP11-611O2.3, PRPF40A, CBLB, SRRM1P3, MTCO2P12, AGGF1P1, KMT2E, RPL12P35, DAQB-143M3.10, TMEM184A, OSBPL8, ANKRD28, SLC4A7,
SEC63, VPS13C, MAP4K3, PURA, MTERF1, FTH1P7, CDC27, DIXDC1, MFAP3, BRAF, TCAF2, SMC6, ZNF451, ERBIN, EVI5, RPL35A, MACO1, UPF3AP3, CHUK, RPL12P12, MAML2, TRIP11, FER, CDK6, DENND1B,
IFT54, CEP95, POLK, NBPF10, SOS2, KRR1, ATRX, SNAI2, KLF12, ANKRD36BP2, COPS2, THOC2, RP11-449H3.3, CCDC74BP1, KB-1027C11.4, BOD1L1, MLLT10P2, CIMIP2A, SRP72, EIF4A1P13, ARHGAP5, CCDC88A, CHD1, ZNF175, HOXC9,
ANKRD36, AC141586.5, GPHRA, CATSPERH, LYST, RB1CC1, OR9Q1, HSPE1P2, ZNF547, CCDC107, RP1-37E16.12, ZNF800, COPB1, MBNL1, ERCC5, OPHN1, FASTKD2, CD164, FRYL, KLHDC1, ATP10B, PLD4, RBBP6, DNAJB14, RP11-315D16.2,
PDCD5P1, LSMEM2, RGPD6, NEK1, ADAM20, SETX, CUL5, RPF1, AGGF1P2, HOOK3, USP16, MAP4K5, ADTRP, GS1-393G12.13, CCDC66, CLOCK, AF146191.6, CDC42BPA, DAB2, ZBTB6, ARL14EP, CRYBG3, SEPTIN7, PHYKPL, ZFYVE16,
ATL3, UBR3, SLFN5, RPL13AP6, RASA2, ZNF621, STAM2, PLOD2, KRTAP2-3, PEAK1, UBR1, TCF4, SLF2, STEAP2, MBD4, ODF2L, PBRM1, TRPM7, TOR1AIP2, FGF14, RP11-341D18.2, NPM1P42, SAMD15, SAMTOR, CCDC144A,
RP11-464I4.1, VCPIP1, CAPN12, NR1I3, GOLGB1, CTR9, TWF1, NEMF, FRS2, SSR1, RP11-274B21.1, DNAJB4, CCDC175, RAB22A, PTEN, ARB2A, RP11-575G13.2, CENPC, BMPR2, MTND1P2, EIF5B, ZBED6, OR2A25, RP5-1132H15.3, CEP350,
DNAJC10, RALGAPA1, PLTP, THUMPD1, SLC10A7, GLIS3, SAR1A, RP11-484L7.2, ANKRD50, KIAA1586, SMIM22, HMBOX1, ZC3H13, APLF, TMEM87A, GPR62, ATP9B, NR3C1, SCAF11, YAF2, ITGA4, ELK4, CDK13, METTL6, FBXW7,
REV1, DHRS7B, RP11-534L6.3, RP11-1099M24.7, ARHGAP10, KMT2C, C1GALT1, CFAP97, DGKH, MBD5, NFIB, PACRGL, HIGD2B, TMEM212, KLF10, CCDC174, MED13, TMEM154, SMAD2, DSEL, NBPF14, NBN, ZNF644, APPBP2, LRTOMT
